Set: ABNORMAL CARDIOVASCULAR SYSTEM MORPHOLOGY
Species: Homo sapiens
Database: Enrichr library ClinVar 2025
Set type: genes associated with a disease
Resource: https://www.ncbi.nlm.nih.gov/clinvar/

Genes (9):
- PTEN (phosphatase and tensin homolog)
- DNAH9 (dynein axonemal heavy chain 9)
- BBS12 (Bardet-Biedl syndrome 12)
- PIK3CA (phosphatidylinositol-4,5-bisphosphate 3-kinase catalytic subunit alpha)
- CUL3 (cullin 3)
- PTPN11 (protein tyrosine phosphatase non-receptor type 11)
- NKX2-5 (NK2 homeobox 5)
- GATA6 (GATA binding protein 6)
- TEK (TEK receptor tyrosine kinase)
